# corticospinal tract morphogenesis

Organism: Homo sapiens
Source: miEAA, miRPathDB GO Biological process mature

microRNAs (2):
hsa-miR-125a-5p, hsa-miR-200c-3p
